# embryonic skeletal joint morphogenesis

Organism: Canis lupus familiaris
Source: Gene Ontology annotations
Aspect: biological process
Evidence codes: IBA biological aspect of ancestor; IEA electronic annotation

The process in which the anatomical structures of skeletal joints are generated and organized during the embryonic phase. A skeletal joint is the connecting structure between the bones of the skeleton.

Genes annotated directly (3):
- OSR1 (odd-skipped related transcription factor 1): involved in, IEA
- HOXC11 (homeobox C11): involved in, IBA
- NOG (noggin): involved in, IEA

Further genes annotated to more specific terms (1):
CTNNB1

Identifier: GO:0060272
Parent terms: is a embryonic skeletal system morphogenesis; part of embryonic skeletal joint development
Child terms with annotated genes: embryonic skeletal limb joint morphogenesis (2)
